ZC3H11A
Homo sapiens, miEAA, NPInter mature

microRNAs (87):
hsa-miR-103a-2-5p, hsa-miR-1193, hsa-miR-1246, hsa-miR-1284, hsa-miR-129-2-3p, hsa-miR-1323, hsa-miR-133a-3p, hsa-miR-133b, hsa-miR-139-3p, hsa-miR-140-3p, hsa-miR-141-3p, hsa-miR-142-3p, hsa-miR-151a-3p, hsa-miR-154-3p, hsa-miR-15a-3p, hsa-miR-15b-3p, hsa-miR-16-1-3p, hsa-miR-181a-3p, hsa-miR-181b-5p, hsa-miR-181c-3p, hsa-miR-181d-5p, hsa-miR-186-3p, hsa-miR-1910-5p, hsa-miR-195-3p, hsa-miR-19a-3p,
hsa-miR-2113, hsa-miR-214-5p, hsa-miR-221-3p, hsa-miR-27b-3p, hsa-miR-28-3p, hsa-miR-300, hsa-miR-3065-3p, hsa-miR-3133, hsa-miR-3134, hsa-miR-3154, hsa-miR-3163, hsa-miR-323b-3p, hsa-miR-338-3p, hsa-miR-340-3p, hsa-miR-342-3p, hsa-miR-369-3p, hsa-miR-374a-3p, hsa-miR-374b-3p, hsa-miR-381-3p, hsa-miR-382-5p, hsa-miR-424-3p, hsa-miR-4262, hsa-miR-4264, hsa-miR-4282, hsa-miR-4327,
hsa-miR-452-3p, hsa-miR-4676-3p, hsa-miR-485-3p, hsa-miR-486-3p, hsa-miR-487a-3p, hsa-miR-495-3p, hsa-miR-497-3p, hsa-miR-499a-3p, hsa-miR-503-5p, hsa-miR-509-3p, hsa-miR-510-5p, hsa-miR-512-3p, hsa-miR-520d-3p, hsa-miR-524-3p, hsa-miR-543, hsa-miR-548a-3p, hsa-miR-548e-3p, hsa-miR-548f-3p, hsa-miR-548k, hsa-miR-548o-3p, hsa-miR-574-3p, hsa-miR-577, hsa-miR-581, hsa-miR-587, hsa-miR-589-3p,
hsa-miR-626, hsa-miR-636, hsa-miR-641, hsa-miR-642a-5p, hsa-miR-646, hsa-miR-655-3p, hsa-miR-659-3p, hsa-miR-6838-5p, hsa-miR-7-1-3p, hsa-miR-7-2-3p, hsa-miR-888-3p, hsa-miR-892c-3p
